# MHC class II antigen presentation

Organism: Homo sapiens
Source: Harmonizome dataset Reactome Pathways 2024
Set type: pathway
Association: protein-pathway associations from curated pathways
Measurement: association by literature curation

Genes (126):
- HLA-DRB1 (major histocompatibility complex, class II, DR beta 1)
- KIF2C (kinesin family member 2C)
- KIF3B (kinesin family member 3B)
- KIFAP3 (kinesin associated protein 3)
- ACTR1A (actin related protein 1A)
- DYNC1LI2 (dynein cytoplasmic 1 light intermediate chain 2)
- DCTN5 (dynactin subunit 5)
- CTSO (cathepsin O)
- TUBA4A (tubulin alpha 4a)
- KIF20A (kinesin family member 20A)
- CAPZA1 (capping actin protein of muscle Z-line subunit alpha 1)
- AP2S1 (adaptor related protein complex 2 subunit sigma 1)
- AP2A2 (adaptor related protein complex 2 subunit alpha 2)
- HLA-DOA (major histocompatibility complex, class II, DO alpha)
- KIF4B (kinesin family member 4B)
- CTSK (cathepsin K)
- KIF11 (kinesin family member 11)
- TUBB6 (tubulin beta 6 class V)
- RAB7A (RAB7A, member RAS oncogene family)
- CD74 (CD74 molecule)
- HLA-DQA2 (major histocompatibility complex, class II, DQ alpha 2)
- TUBB4A (tubulin beta 4A class IVa)
- TUBA1C (tubulin alpha 1c)
- CLTA (clathrin light chain A)
- CTSV (cathepsin V)
- CTSB (cathepsin B)
- AP2M1 (adaptor related protein complex 2 subunit mu 1)
- DCTN6 (dynactin subunit 6)
- CTSA (cathepsin A)
- TUBA3E (tubulin alpha 3e)
- KIF18A (kinesin family member 18A)
- CTSE (cathepsin E)
- DCTN4 (dynactin subunit 4)
- KIF4A (kinesin family member 4A)
- TUBB3 (tubulin beta 3 class III)
- HLA-DRB5 (major histocompatibility complex, class II, DR beta 5)
- KIF3C (kinesin family member 3C)
- HLA-DMA (major histocompatibility complex, class II, DM alpha)
- OSBPL1A (oxysterol binding protein like 1A)
- DYNC1I2 (dynein cytoplasmic 1 intermediate chain 2)
- CENPE (centromere protein E)
- HLA-DPA1 (major histocompatibility complex, class II, DP alpha 1)
- TUBA4B (tubulin alpha 4b)
- AP1M1 (adaptor related protein complex 1 subunit mu 1)
- RILP (Rab interacting lysosomal protein)
- AP1B1 (adaptor related protein complex 1 subunit beta 1)
- AP1S3 (adaptor related protein complex 1 subunit sigma 3)
- SEC31A (SEC31 homolog A, COPII component)
- AP2A1 (adaptor related protein complex 2 subunit alpha 1)
- HLA-DQB1 (major histocompatibility complex, class II, DQ beta 1)
- CAPZA2 (capping actin protein of muscle Z-line subunit alpha 2)
- HLA-DQB2 (major histocompatibility complex, class II, DQ beta 2)
- CAPZA3 (capping actin protein of muscle Z-line subunit alpha 3)
- CLTC (clathrin heavy chain)
- CTSH (cathepsin H)
- SEC24C (SEC24 homolog C, COPII component)
- SAR1B (secretion associated Ras related GTPase 1B)
- TUBA8 (tubulin alpha 8)
- KIF5A (kinesin family member 5A)
- TUBB8B (tubulin beta 8B)
- TUBA3C (tubulin alpha 3c)
- ARF1 (ARF GTPase 1)
- CTSD (cathepsin D)
- HLA-DPB1 (major histocompatibility complex, class II, DP beta 1)
- DYNLL2 (dynein light chain LC8-type 2)
- AP1S1 (adaptor related protein complex 1 subunit sigma 1)
- HLA-DRA (major histocompatibility complex, class II, DR alpha)
- SEC24A (SEC24 homolog A, COPII component)
- DCTN2 (dynactin subunit 2)
- DNM2 (dynamin 2)
- KLC2 (kinesin light chain 2)
- AP1M2 (adaptor related protein complex 1 subunit mu 2)
- KIF26A (kinesin family member 26A)
- TUBA1B (tubulin alpha 1b)
- AP1G1 (adaptor related protein complex 1 subunit gamma 1)
- DCTN1 (dynactin subunit 1)
- KIF2A (kinesin family member 2A)
- TUBAL3 (tubulin alpha like 3)
- DYNLL1 (dynein light chain LC8-type 1)
- ACTR10 (actin related protein 10)
- TUBB1 (tubulin beta 1 class VI)
- SH3GL2 (SH3 domain containing GRB2 like 2, endophilin A1)
- CAPZB (capping actin protein of muscle Z-line subunit beta)
- AP2B1 (adaptor related protein complex 2 subunit beta 1)
- KIF15 (kinesin family member 15)
- ACTR1B (actin related protein 1B)
- LAG3 (lymphocyte activating 3)
- AP1S2 (adaptor related protein complex 1 subunit sigma 2)
- SEC24B (SEC24 homolog B, COPII component)
- SEC13 (SEC13 homolog, nuclear pore and COPII component)
- CANX (calnexin)
- KIF5B (kinesin family member 5B)
- HLA-DOB (major histocompatibility complex, class II, DO beta)
- SEC24D (SEC24 homolog D, COPII component)
- HLA-DQA1 (major histocompatibility complex, class II, DQ alpha 1)
- LGMN (legumain)
- KLC3 (kinesin light chain 3)
- DYNC1H1 (dynein cytoplasmic 1 heavy chain 1)
- DNM1 (dynamin 1)
- HLA-DRB4 (major histocompatibility complex, class II, DR beta 4)
- TUBB4B (tubulin beta 4B class IVb)
- CTSL (cathepsin L)
- DYNC1LI1 (dynein cytoplasmic 1 light intermediate chain 1)
- CTSC (cathepsin C)
- CTSF (cathepsin F)
- SPTBN2 (spectrin beta, non-erythrocytic 2)
- SEC23A (SEC23 homolog A, COPII component)
- KLC1 (kinesin light chain 1)
- TUBB2A (tubulin beta 2A class IIa)
- DCTN3 (dynactin subunit 3)
- KIF2B (kinesin family member 2B)
- DNM3 (dynamin 3)
- TUBA1A (tubulin alpha 1a)
- KIF5C (kinesin family member 5C)
- CTSS (cathepsin S)
- HLA-DMB (major histocompatibility complex, class II, DM beta)
- KLC4 (kinesin light chain 4)
- HLA-DRB3 (major histocompatibility complex, class II, DR beta 3)
- KIF3A (kinesin family member 3A)
- TUBB8 (tubulin beta 8 class VIII)
- DYNC1I1 (dynein cytoplasmic 1 intermediate chain 1)
- IFI30 (IFI30 lysosomal thiol reductase)
- TUBB2B (tubulin beta 2B class IIb)
- RACGAP1 (Rac GTPase activating protein 1)
- KIF23 (kinesin family member 23)
- KIF22 (kinesin family member 22)

Link: https://reactome.org/PathwayBrowser/#/R-HSA-2132295
